Relations of Homo sapiens ATPAF1 in MSigDB transcription factor motif sets, through Pathway Commons

ATPAF1 has its expression controlled by TCF3; TFDP1.